UAUACCA
Mus musculus, miEAA, miRBase Seed family mature

microRNAs (2):
- mmu-miR-1949
- mmu-miR-5618-3p
